decoy receptor complex
Sus scrofa, Gene Ontology annotations

A receptor complex that recognizes, binds and sequesters a specific receptor ligand to prevent it from binding to its regular receptor. May be soluble or membrane bound.

Identifier: GO:0140368
Parent terms: is a signaling receptor complex
Aspect: cellular component
Evidence codes: IBA biological aspect of ancestor; IEA electronic annotation

Genes annotated directly (4):
- IL18 (interleukin 18): part of, IEA
- IL22 (interleukin 22): part of, IEA
- IL22RA2 (interleukin 22 receptor subunit alpha 2): part of, IEA
- RNF121 (ring finger protein 121): part of, IBA
